Disease: fibrosarcoma
Species: Drosophila melanogaster
Database: Alliance of Genome Resources disease annotations
Description: A connective tissue cancer that has material basis in fibrous connective tissue and characterized by the presence of immature proliferating fibroblasts or undifferentiated anaplastic spindle cells in a storiform pattern.
Identifier: DOID:3355
Synonyms: fibrocytic tumor; fibrosarcoma of soft tissue; fibrosarcomas
Parent terms: is a sarcoma; is a connective tissue cancer; is a Fibrous Tissue Neoplasms
Child terms with annotated genes: dermatofibrosarcoma protuberans (1)
Evidence codes: IEA electronic annotation

Associated genes (1):
- Cdc42 (Cell division cycle 42): implicated via orthology, IEA based on CDC42 (Hsa)

Further genes annotated to more specific terms (1):
- Pvf1 (PDGF- and VEGF-related factor 1)
